GO term: intracellular protein localization
Species: Bos taurus
Database: Gene Ontology annotations
Description: Any process in which a protein is transported to, or maintained in, a specific location.
Identifier: GO:0008104
Synonyms: cellular protein localisation; cellular protein localization; protein localisation
Parent terms: is a macromolecule localization
Child terms with annotated genes: intracellular protein transport (353); protein transport (500); protein import into peroxisome matrix, docking (4); protein localization to organelle (408); protein localization to cell surface (19); protein localization to phagophore assembly site (7); apical protein localization (2); maintenance of protein location (26); protein insertion into membrane (43); protein localization to somatodendritic compartment (1); protein localization to membrane (178); protein localization to cell division site (1); protein localization to axon (1); protein localization to cell junction (51); protein localization to cell leading edge (2); protein localization to perinuclear region of cytoplasm (7); protein localization to cell periphery (133)
Aspect: biological process
Further genes annotated only to more specific terms: 889
Evidence codes: IBA biological aspect of ancestor; IEA electronic annotation; ISS sequence or structural similarity

Genes annotated directly (2):
- BCL6 (BCL6 transcription repressor): involved in, ISS PMID:15860730
- IST1 (IST1 factor associated with ESCRT-III): involved in, IBA; IEA

Genes annotated directly: involved in, IBA (29):
AKAP11, AKAP3, AMN, BBS7, EXOC8, GIPC1, GIPC2, HEATR5B, ODR4, PARD3, SEPTIN1, SEPTIN10, SEPTIN11, SEPTIN12, SEPTIN14, SEPTIN2, SEPTIN3, SEPTIN4, SEPTIN5, SEPTIN6, SEPTIN7, SEPTIN8, SFN, YWHAB, YWHAE,
YWHAG, YWHAH, YWHAQ, YWHAZ

Genes annotated directly: involved in, IEA (38):
- ANK2 (ankyrin 2)
- ARFIP1 (ADP ribosylation factor interacting protein 1)
- MYO7A (myosin VIIA)
- C2CD5 (C2 calcium dependent domain containing 5)
- CUTA (cutA divalent cation tolerance homolog)
- HAP1 (huntingtin associated protein 1)
- MGAT3 (beta-1,4-mannosyl-glycoprotein 4-beta-N-acetylglucosaminyltransferase)
- PALS1 (protein associated with LIN7 1, MAGUK p55 family member)
- CEP78 (centrosomal protein 78)
- GGA1 (golgi associated, gamma adaptin ear containing, ARF binding protein 1)
- GJA1 (gap junction protein alpha 1)
- TNS4 (tensin 4)
- ARFIP2 (ADP ribosylation factor interacting protein 2)
- CRACR2A (calcium release activated channel regulator 2A)
- CEP250 (centrosomal protein 250)
- CROCC (ciliary rootlet coiled-coil, rootletin)
- AXIN2 (axin 2)
- FOXJ1 (forkhead box J1)
- RAP2A (RAP2A, member of RAS oncogene family)
- DUOXA1 (dual oxidase maturation factor 1)
- CCDC68 (coiled-coil domain containing 68)
- GRID2 (glutamate ionotropic receptor delta type subunit 2)
- VPS54 (VPS54 subunit of GARP complex)
- AP4E1 (adaptor related protein complex 4 subunit epsilon 1)
- CPE (carboxypeptidase E)
- SEC16A (SEC16 homolog A, endoplasmic reticulum export factor)
- NIPBL (NIPBL cohesin loading factor)
- CBY1 (chibby 1, beta catenin antagonist)
- NR0B1 (nuclear receptor subfamily 0 group B member 1)
- STK11IP (serine/threonine kinase 11 interacting protein)
- RAB13 (RAB13, member RAS oncogene family)
- ITSN1 (intersectin 1)
- RRAGB (Ras related GTP binding B)
- MPP4 (MAGUK p55 scaffold protein 4)
- ULK1 (unc-51 like autophagy activating kinase 1)
- LRRK2 (leucine rich repeat kinase 2)
- AP4B1 (adaptor related protein complex 4 subunit beta 1)
- NIN (ninein)

Genes annotated directly: involved in, ISS; IEA (9):
MYO6, ERCC3, CACNG3, LAMTOR2, PHYHIP, SPTSSA, AP4M1, PRPF19, WNT5A

Genes annotated directly: involved in, ISS (4):
RRAGA NEDD8 LAMTOR3 LAMTOR1
